# MP:0003071 decreased vascular permeability

Organism: Mus musculus
Source: Enrichr library MGI Mammalian Phenotype 2017
Set type: genes associated with a phenotype

Genes (13):
Aqp1, C3, C4a, Cdh5, Cysltr1, Esam, F2r, Kit, Ltc4s, Myof, Ptgs2, Rag1, Tacr1
